SPIB human tf ARCHS4 coexpression
Homo sapiens, Enrichr library ARCHS4 TFs Coexp

Set type: genes whose expression correlates most with the named gene across public RNA-seq samples
Resource: http://amp.pharm.mssm.edu/archs4

Genes (299):
ABCA6, ABCA7, AC006116.20, AC009977.1, AC073657.1, AC074019.2, AC087163.2, AC111155.1, ADRA1A, AFF3, ALOX5, AP4S1, APBB1IP, ARHGAP17, ARHGAP25, ATF5, ATP1A4, ATP2A3, ATP6V0A2, BANK1, BCAS4, BCL2, BCL2L11, BLK, BLNK,
BTG1, BTK, BTLA, C2orf92, C4orf36, CA5A, CAMK1D, CARD11, CARMIL2, CCDC50, CCDC69, CCDC88B, CCR10, CD180, CD19, CD22, CD37, CD40, CD48, CD53, CD70, CD72, CD74, CD79B, CFAP97D1,
CIITA, CLEC17A, CLEC2D, CLECL1, CNR2, CORO1A, CR2, CRPPA, CSK, CTC-281F24.3, CTC-471F3.5, CTD-2545M3.6, CXCR5, CYB561A3, CYBC1, DCP1A, DCPS, DDX51, DGKD, DNAJC25-GNG10, DNASE1L3, DOK3, DRAXIN, DTX1, DTX4,
E2F3P2, EBI3, ENTPD1, FAM221A, FCER2, FCGR2B, FCHO1, FCHSD2, FCMR, FCRL1, FCRL2, FCRL3, FCRL4, FCRL5, FCRLA, FGD2, FNBP1, GAL3ST4, GGA2, GPR15, GRAMD4P3, GRAP, GRAPL, GREB1L, GSTT4,
GTF2IRD2, HCLS1, HERC2P5, HERC2P8, HLA-DMA, HLA-DMB, HLA-DOA, HLA-DOB, HLA-DPA1, HLA-DPB1, HLA-DQA1, HLA-DQB1, HLA-DRB1, HLA-DRB3, HVCN1, ICOSLG, IGHD, IGHJ3P, IGHM, IGHV1-2, IGHV3-19, IGHV3-41, IGHV3-63, IGKV1-39, IGKV3-11,
IGKV3D-11, IKZF3, IL12RB1, IL16, IL21R, IL4R, INPP5B, INPP5D, IRF8, IZUMO2, KIAA0040, KIF6, KIR3DX1, KLHL14, KLHL33, KLHL6, LAT2, LAX1, LILRA4, LIMD2, LSP1, LUC7L3, LYN, MAGEA9B, MAP3K14,
MAP4K1, MAP4K2, MCF2L2, MCOLN2, MCPH1, MEF2B, MOB3A, MRNIP, MS4A1, NAPSB, NCF1C, NCKAP1L, NFATC1, NFKBID, NIBAN3, NKAIN4, NPFFR1, NUGGC, ORAI2, P2RX5, P2RX5-TAX1BP3, P2RY10, PARP15, PAX5, PDE4C,
PEX26, PGBD4, PIK3AP1, PIK3CD, PLA2G2D, PLEKHA2, PLEKHD1, PNMA5, PNOC, POU2AF1, POU2F2, POU3F4, PPP1R16B, PRKCB, PRKD2, PRR19, PSD4, PSMC1P3, PTPN6, PTPRCAP, QPCTL, RAB29, RABEP2, RAC2, RALGPS2,
RASGRP2, RASGRP3, RASSF6, RCSD1, RFTN1, RILPL2, RINL, RP11-110J1.2, RP11-307A17.2, RP11-330H6.5, RP11-331G2.6, RP11-356I18.1, RP11-52B19.10, RP11-564A8.8, RP11-566K19.12, RP11-570L14.1, RP11-586D19.1, RP11-9E13.4, RP5-1000K24.2, RPL18AP16, RPL21P122, RPRML, RPS6KA5, RUBCN, RUBCNL,
RUNX3, SASH3, SCIMP, SEL1L3, SEPTIN6, SH2D3C, SH3TC1, SIDT1, SIGLEC10, SIPA1, SLC25A45, SLC26A8, SLC2A11, SLC2A5, SLC35E3, SMIM14, SNRNP35, SNRPFP1, SNX22, SNX29, SNX29P2, SP100, SP140, SP3P, ST3GAL2,
STAG3L1, STAP1, STAT6, SWAP70, SYK, SYTL1, SYVN1, TAS1R3, TBC1D27P, TCAF2, TCEANC2, TCL1A, TCL1B, TERB1, TFEB, TLR10, TLR7, TLR9, TMEM131L, TMEM213, TNFRSF13B, TNFRSF13C, TRAF5, TRIM38, TRPM4,
TSLIG3C, UBXN2A, UVRAG, VAV1, VPREB3, WDFY4, WDR97, WNT10A, XXBAC-BPG246D15.9, ZBTB25, ZBTB32, ZBTB8B, ZC3H12D, ZKSCAN3, ZNF101, ZNF205, ZNF26, ZNF329, ZNF506, ZNF556, ZNF584, ZNF665, ZNF70, ZNF793
